Gene list: isl2a
Species: Danio rerio
Database: FishEnrichr library GO Biological Process 2018
Set type: genes annotated to a Gene Ontology biological process

Genes (53):
- pnpla6 (patatin-like phospholipase domain containing 6)
- slitrk1 (SLIT and NTRK like family member 1)
- slitrk6 (SLIT and NTRK-like family, member 6)
- map1b (microtubule-associated protein 1B)
- washc5 (WASH complex subunit 5)
- appb (amyloid beta precursor protein b)
- brsk2a (BR serine/threonine kinase 2a)
- stk26 (serine/threonine protein kinase 26)
- prmt8b (protein arginine methyltransferase 8b)
- bdnf (brain derived neurotrophic factor)
- tnikb (TRAF2 and NCK interacting kinase b)
- nckap1 (NCK-associated protein 1)
- col6a2 (collagen, type VI, alpha 2)
- sqstm1 (sequestosome 1)
- ved (ventrally expressed dharma/bozozok antagonist)
- tnika (TRAF2 and NCK interacting kinase a)
- chodl (chondrolectin)
- alcama (activated leukocyte cell adhesion molecule a)
- pacsin1a (protein kinase C and casein kinase substrate in neurons 1a)
- slitrk2 (SLIT and NTRK-like family, member 2)
- map1ab (microtubule-associated protein 1Ab)
- rbm7 (RNA binding motif protein 7)
- rab3aa (RAB3A, member RAS oncogene family, a)
- slitrk4 (SLIT and NTRK-like family, member 4)
- stradb (STE20 related adaptor beta)
- shank3b (SH3 and multiple ankyrin repeat domains 3b)
- nckap1l (NCK associated protein 1 like)
- si:ch211-159i8
- pcdh18b (protocadherin 18b)
- als2a (alsin Rho guanine nucleotide exchange factor ALS2 a)
- si:ch211-195b13
- stk24b (serine/threonine kinase 24b (STE20 homolog, yeast))
- si:ch1073-450f2
- ntf3 (neurotrophin 3)
- sgk2b (serum/glucocorticoid regulated kinase 2b)
- stk24a (serine/threonine kinase 24a (STE20 homolog, yeast))
- pacsin1b (protein kinase C and casein kinase substrate in neurons 1b)
- spast (spastin)
- pitpnaa (phosphatidylinositol transfer protein, alpha a)
- map1aa (microtubule-associated protein 1Aa)
- dusp26 (dual specificity phosphatase 26)
- tmem106bb (transmembrane protein 106Bb)
- shank3a (SH3 and multiple ankyrin repeat domains 3a)
- brsk2b (BR serine/threonine kinase 2b)
- sgk1 (serum/glucocorticoid regulated kinase 1)
- mfn2 (mitofusin 2)
- tardbp
- tardbpa (TAR DNA binding protein a)
- rac2 (Rac family small GTPase 2)
- srgap2 (SLIT-ROBO Rho GTPase activating protein 2)
- zdhhc17 (zDHHC palmitoyltransferase 17)
- spg11 (SPG11 vesicle trafficking associated, spatacsin)
- lama1 (laminin subunit alpha 1)
